# uracil transmembrane transport

Organism: Mus musculus
Source: Gene Ontology annotations
Aspect: biological process
Evidence codes: IEA electronic annotation; ISO sequence orthology; ISS sequence or structural similarity

The process in which uracil is transported across a membrane.

Genes annotated directly (3):
- Slc29a2 (solute carrier family 29 (nucleoside transporters), member 2): involved in, ISS; IEA; ISO
- Slc29a3 (solute carrier family 29 (nucleoside transporters), member 3): involved in, ISS; IEA; ISO
- Slc29a1 (solute carrier family 29 (nucleoside transporters), member 1): involved in, IEA; ISO

Identifier: GO:1903791
Parent terms: is a uracil transport; is a pyrimidine nucleobase transmembrane transport
